# PML body

Organism: Sus scrofa
Source: Gene Ontology annotations
Aspect: cellular component
Evidence codes: IBA biological aspect of ancestor; IEA electronic annotation; ISS sequence or structural similarity

A class of nuclear body; they react against SP100 auto-antibodies (PML, promyelocytic leukemia); cells typically contain 10-30 PML bodies per nucleus; alterations in the localization of PML bodies occurs after viral infection.

Genes annotated directly (11):
- BLM (BLM RecQ like helicase): colocalizes with, IEA
- HIPK2 (homeodomain interacting protein kinase 2): colocalizes with, IBA; IEA
- LOC100737265 (small ubiquitin-related modifier 1-like): colocalizes with, IBA | located in, IEA
- MTOR (mechanistic target of rapamycin kinase): colocalizes with, IEA | located in, IEA
- PIAS1 (protein inhibitor of activated STAT 1): colocalizes with, IEA
- PIAS2 (protein inhibitor of activated STAT 2): colocalizes with, IEA
- RNF4 (ring finger protein 4): colocalizes with, IBA; IEA | located in, IEA
- SUMO1 (small ubiquitin like modifier 1): colocalizes with, IBA | located in, ISS; IEA
- SUMO2 (small ubiquitin like modifier 2): located in, ISS; IEA
- TERT (telomerase reverse transcriptase): colocalizes with, IEA | located in, IEA
- USP7 (ubiquitin specific peptidase 7): is active in, IEA | located in, IEA

Genes annotated directly: located in, IEA (49):
SATB1 TDP2 IKBKE DAPK3 ELF4 SMC5 TENM2 CHEK2 MRE11 PATL1 RFWD3 ANKRD2 ZMYM2 PTEN TRIM16 SPTBN4 NR2C1 ZBED1 RPA1 SMC6 ATR PPARGC1A TOPORS TOPBP1 RNF111
TRIM27 RGS14 CHFR ATRX TDG TOP3A SQSTM1 HMBOX1 TP53 ZNF451 SUMO3 WDFY3 LRCH4 ZBTB16 RB1 EIF3E RPA2 SKI NBN SLF2 CHD3 HSF1 ISG20 NSMCE2

Genes annotated directly: is active in, IBA | located in, IEA (9):
- KLHL20 (kelch like family member 20)
- DAXX (death domain associated protein)
- CALCOCO2 (calcium binding and coiled-coil domain 2)
- PML (PML nuclear body scaffold)
- CASP8AP2 (caspase 8 associated protein 2)
- N4BP1 (NEDD4 binding protein 1)
- HIPK1 (homeodomain interacting protein kinase 1)
- HIPK3 (homeodomain interacting protein kinase 3)
- MORC3 (MORC family CW-type zinc finger 3)

Identifier: GO:0016605
Synonyms: ND10; PML NB; PML nuclear body
Parent terms: is a nuclear body
